Plastid acetyl-CoA carboxylase complex
Homo sapiens, Enrichr library Jensen COMPARTMENTS

Set type: proteins located in a subcellular compartment
Resource: http://compartments.jensenlab.org/

Genes (9):
ACACA, ACACB, APP, BACE1, BCL2A1, CLC, CTSB, MATK, PGK1
